HP_SECOND_DEGREE_ATRIOVENTRICULAR_BLOCK
Homo sapiens, MSigDB 2026.2.Hs, Human Phenotype Ontology

Second degree atrioventricular block. An intermittent atrioventricular block with failure of some atrial impulses to conduct to the ventricles, i.e., some but not all atrial impulses are conducted through the atrioventricular node and trigger ventricular contraction. [HPO_CONTRIBUTOR:DDD_dbrown, https://orcid.org/0000-0002-0736-9199]

Exact source: HP:0011706

Members (19):
- ALPK3 (alpha kinase 3)
- CACNA1D (calcium voltage-gated channel subunit alpha1 D)
- CACNA1S (calcium voltage-gated channel subunit alpha1 S)
- CALM1 (calmodulin 1)
- CALM2 (calmodulin 2)
- CALM3 (calmodulin 3)
- CDC45 (cell division cycle 45)
- GABRA3 (gamma-aminobutyric acid type A receptor subunit alpha3)
- KCNJ18 (potassium inwardly rectifying channel subfamily J member 18)
- LAMP2 (lysosome associated membrane protein 2)
- LARS2 (leucyl-tRNA synthetase 2, mitochondrial)
- LMNA (lamin A/C)
- NKX2-5 (NK2 homeobox 5)
- NPPA (natriuretic peptide A)
- POPDC1 (popeye domain cAMP effector 1)
- POPDC2 (popeye domain cAMP effector 2)
- SCN5A (sodium voltage-gated channel alpha subunit 5)
- VEZF1 (vascular endothelial zinc finger 1)
- WSB2 (WD repeat and SOCS box containing 2)
